mesoderm morphogenesis
Gallus gallus, Gene Ontology annotations

The process in which the anatomical structures of the mesoderm are generated and organized.

Identifier: GO:0048332
Parent terms: is a tissue morphogenesis; part of mesoderm development
Child terms with annotated genes: mesoderm formation (21); lateral mesoderm morphogenesis (1); intermediate mesoderm morphogenesis (1)
Aspect: biological process
Evidence codes: IEA electronic annotation; ISS sequence or structural similarity

Genes annotated directly (1):
- TBX3 (T-box transcription factor 3): involved in, IEA; ISS

Further genes annotated to more specific terms (21):
- ITGA2 (integrin subunit alpha 2)
- FGF2 (fibroblast growth factor 2)
- BMP4 (bone morphogenetic protein 4)
- AHDC1 (AT-hook DNA binding motif containing 1)
- ACVR2A (activin A receptor type 2A)
- ITGB1 (integrin subunit beta 1)
- ITGA3 (integrin subunit alpha 3)
- ATVR1 (serine/threonine-protein kinase receptor)
- WLS (wntless Wnt ligand secretion mediator)
- TAF10 (TATA-box binding protein associated factor 10)
- TBX19 (T-box transcription factor 19)
- CRB2 (crumbs 2, cell polarity complex component)
- TBXT (T-box transcription factor T)
- ACVR2B (activin A receptor type 2B)
- ITGA8 (integrin subunit alpha 8)
- MESP2 (mesoderm posterior bHLH transcription factor 2)
- EOMES (eomesodermin)
- HOXA11 (homeobox A11)
- MSGN1 (mesogenin 1)
- ITGB3 (integrin subunit beta 3)
- MESP1 (mesoderm posterior bHLH transcription factor 1)
